Organism: Homo sapiens
Source: Human Reference Atlas ASCT+B tables
Organ: spleen
References: https://doi.org/10.4049/jimmunol.1002632

Protein markers (2):
CD11c+, CD16+

Cell type: conventional dendritic cell, spleen
Located in: Periarteriolar Lymphoid Sheath (PALS)
